Organism: Homo sapiens
Source: Probes & Drugs

Targets (16):
- APEX1 (apurinic/apyrimidinic endodeoxyribonuclease 1): biochemical pActivity 7.0
- MAPT (microtubule associated protein tau): biochemical pActivity 4.65
- FFP: biochemical pActivity 4.7
- ALDH1A1 (aldehyde dehydrogenase 1 family member A1): biochemical pActivity 4.4
- FBXO3 (F-box protein 3): biochemical pActivity 4.8
- TDP1 (tyrosyl-DNA phosphodiesterase 1): biochemical pActivity 5.55
- TGR: biochemical pActivity 4.4
- THRB (thyroid hormone receptor beta): biochemical pActivity 4.4
- RECQL (RecQ like helicase): biochemical pActivity 4.85
- GAA (alpha glucosidase): biochemical pActivity 5.2
- L3MBTL1 (L3MBTL histone methyl-lysine binding protein 1): biochemical pActivity 5.8
- POS-1: biochemical pActivity 4.15
- KDM4E (lysine demethylase 4E): biochemical pActivity 4.9
- POLB (DNA polymerase beta): biochemical pActivity 6.5
- BLM (BLM RecQ like helicase): biochemical pActivity 5.25
- MPI (mannose phosphate isomerase): biochemical pActivity 5.35

Compound: PD227336
